GO term: alpha-L-fucosidase activity
Species: Gallus gallus
Database: Gene Ontology annotations
Description: Catalysis of the reaction: an alpha-L-fucoside + H2O = an alcohol + L-fucose.
Identifier: GO:0004560
Parent terms: is a fucosidase activity
Aspect: molecular function
Evidence codes: IBA biological aspect of ancestor; IEA electronic annotation

Genes annotated directly (2):
- FUCA2 (alpha-L-fucosidase 2): enables, IEA; IBA
- FUCA1 (alpha-L-fucosidase 1): enables, IEA; IBA
